Organism: Canis lupus familiaris
Source: Gene Ontology annotations
Aspect: molecular function
Evidence codes: IEA electronic annotation

Genes annotated directly: enables, IEA (5):
ACSM3, ACSM5, ACSS1, LOC479821, LOC479822

Further genes annotated to more specific terms (22):
- ACSBG1 (acyl-CoA synthetase bubblegum family member 1)
- ACSBG2 (acyl-CoA synthetase bubblegum family member 2)
- ACSBG3 (acyl-CoA synthetase bubblegum family member 3)
- ACSF2 (acyl-CoA synthetase family member 2)
- ACSF3 (acyl-CoA synthetase family member 3)
- ACSL1 (acyl-CoA synthetase long chain family member 1)
- ACSL3 (acyl-CoA synthetase long chain family member 3)
- ACSL4 (acyl-CoA synthetase long chain family member 4)
- ACSL5 (acyl-CoA synthetase long chain family member 5)
- ACSL6 (acyl-CoA synthetase long chain family member 6)
- ACSS2 (acyl-CoA synthetase short chain family member 2)
- ACSS3 (acyl-CoA synthetase short chain family member 3)
- LOC119869267 (long-chain-fatty-acid--CoA ligase 3-like)
- SLC27A1 (solute carrier family 27 member 1)
- SLC27A2 (solute carrier family 27 member 2)
- SLC27A3 (solute carrier family 27 member 3)
- SLC27A4 (solute carrier family 27 member 4)
- SLC27A5 (solute carrier family 27 member 5)
- SLC27A6 (solute carrier family 27 member 6)
- SUCLA2 (succinate-CoA ligase ADP-forming subunit beta)
- SUCLG1 (succinate-CoA ligase GDP/ADP-forming subunit alpha)
- SUCLG2 (succinate-CoA ligase GDP-forming subunit beta)

GO term: CoA-ligase activity
Catalysis of the reaction: substrate + ATP + CoASH = AMP + diphosphate + substrate-CoA.
Identifier: GO:0016405
Parent terms: is a acid-thiol ligase activity
Child terms with annotated genes: acetyl-CoA synthetase activity (3); succinate-CoA ligase activity (3); malate-CoA ligase activity (1); malonyl-CoA synthetase activity (1); fatty acid-CoA ligase activity (24)
